# Ichthyosiform Erythroderma, Corneal Involvement, Deafness

Organism: Homo sapiens
Source: Rat Genome Database disease ontology annotations
Evidence codes: IAGP association of genotype and phenotype

Genes annotated directly (1):
- AP1B1 (adaptor related protein complex 1 subunit beta 1): IAGP from ClinVar; IAGP from OMIM; IAGP from ClinVar PMID:25741868

Identifier: DOID:9007169
Synonyms: AP1B1-RELATED DISORDER; Desmons syndrome; Ichthyosiform erythroderma, corneal involvement, and deafness; Keratitis-ichthyosis-deafness syndrome, autosomal recessive; Kid syndrome, autosomal recessive
Parent terms: is a autosomal recessive congenital ichthyosis 1; is a corneal dystrophy; is a Keratitis-Ichthyosis-Deafness Syndrome
